# abnormal acrosome morphology

Organism: Mus musculus
Source: Mouse Genome Informatics, Mammalian Phenotype annotations of single-gene genotypes

any structural anomaly of the cap-like structure at the anterior end of the sperm head that produces enzymes needed for egg penetration

Genes whose perturbation gives this phenotype (83):
- Oca2 (oculocutaneous albinism II): Oca2<p-6H>/Oca2<p-6H> PMID:5565073; Oca2<p-25H>/Oca2<p-25H> PMID:5565073
- Gopc (golgi associated PDZ and coiled-coil motif containing): Gopc<tm1.1Tno>/Gopc<tm1.1Tno> PMID:12149515
- Brd7 (bromodomain containing 7): Brd7<tm1.2Ligy>/Brd7<tm1.2Ligy> PMID:26878912
- Kmt2e (lysine (K)-specific methyltransferase 2E): Kmt2e<tm1Apa>/Kmt2e<tm1Apa> PMID:22069496
- Mfsd6l (major facilitator superfamily domain containing 6-like): Mfsd6l<em1Fzh>/Mfsd6l<em1Fzh> PMID:38909778
- Styxl1 (serine/threonine/tyrosine interacting-like 1): Styxl1<em1Xjg>/Styxl1<em1Xjg> PMID:38168070
- Ehd1 (EH-domain containing 1): Ehd1<tm1.2Haba>/Ehd1<tm1.2Haba> PMID:20359371
- Hook1 (hook microtubule tethering protein 1): Hook1<azh>/Hook1<azh> PMID:2346121
- Actl7a (actin-like 7a): Actl7a<em1Fzh>/Actl7a<em1Fzh> PMID:32923619
- Ccin (calicin): Ccin<em2Gpt>/Ccin<em2Gpt> PMID:35793634
- Spesp1 (sperm equatorial segment protein 1): Spesp1<tm1Osb>/Spesp1<tm1Osb> PMID:20375058
- Garin1a (golgi associated RAB2 interactor 1A): Garin1a<em1Osb>/Garin1a<em1Osb> PMID:34714330
- Ube2j1 (ubiquitin-conjugating enzyme E2J 1): Ube2j1<tm1.2Hpl>/Ube2j1<tm1.2Hpl> PMID:25320092
- Osbp2 (oxysterol binding protein 2): Osbp2<tm1Arai>/Osbp2<tm1Arai> PMID:24245814
- Smap2 (small ArfGAP 2): Smap2<tm1Sata>/Smap2<tm1Sata> PMID:23864717
- Prss54 (serine protease 54): Prss54<tm1Zgwg>/Prss54<tm1Zgwg> PMID:35863763
- Dcaf17 (DDB1 and CUL4 associated factor 17): Dcaf17<tm1.1Assi>/Dcaf17<tm1.1Assi> PMID:29907856
- Fam170a (family with sequence similarity 170, member A): Fam170a<em1Osb>/Fam170a<em1Osb> PMID:32588889
- Iqch (IQ motif containing H): Iqch<em2Alfon>/Iqch<em2Alfon> PMID:36975404
- Nup210l (nucleoporin 210-like): Nup210l<Tg(Gt(ROSA)26Sor-EGFP)130910Eps>/Nup210l<Tg(Gt(ROSA)26Sor-EGFP)130910Eps> PMID:20034429
- Spem2 (SPEM family member 2): Spem2<em1Smoc>/Spem2<em1Smoc> PMID:38421455
- Nectin2 (nectin cell adhesion molecule 2): Nectin2<tm1Vrr>/Nectin2<tm1Vrr> PMID:10733589
- Gmcl1 (germ cell-less, spermatogenesis associated 1): Gmcl1<tm1Nkn>/Gmcl1<tm1Nkn> PMID:12556490; Gmcl1<Gt(OST6847)Lex>/Gmcl1<Gt(OST6847)Lex> PMID:12556490
- Ccdc157 (coiled-coil domain containing 157): Ccdc157<em1Ymxi>/Ccdc157<em1Ymxi> PMID:38509755
- Izumo3 (IZUMO family member 3): Izumo3<tm1Osb>/Izumo3<tm1Osb> PMID:34114279
- Dpy19l2 (dpy-19 like 2): Dpy19l2<tm1Lex>/Dpy19l2<tm1Lex> PMID:22764053
- Fbxo24 (F-box protein 24): Fbxo24<em1Syu>/Fbxo24<em1Syu> PMID:38470475
- Cfap65 (cilia and flagella associated protein 65): Cfap65<em1Yqt>/Cfap65<em1Yqt> PMID:34231842
- AU040320 (expressed sequence AU040320): AU040320<tm1b(EUCOMM)Wtsi>/AU040320<tm1b(EUCOMM)Wtsi> PMID:29991750
- Tdrd5 (tudor domain containing 5): Tdrd5<tm1Sait>/Tdrd5<tm1Sait> PMID:21383078
- Actl9 (actin-like 9): Actl9<em1Glin>/Actl9<em1Glin> PMID:33626338
- Tbpl1 (TATA box binding protein-like 1): Tbpl1<tm1Rgr>/Tbpl1<tm1Rgr> PMID:11352070
- Tnp2 (transition protein 2): Tnp2<tm1Wen>/Tnp2<tm1Wen> PMID:11385107
- Zfp628 (zinc finger protein 628): Zfp628<em1Frei>/Zfp628<em1Frei> PMID:31932482
- Ccdc28a (coiled-coil domain containing 28A): Ccdc28a<em1Lwa>/Ccdc28a<em1Lwa> PMID:38597936
- Ggnbp1 (gametogenetin binding protein 1): Ggnbp1<em1Lchao>/Ggnbp1<em1Lchao> PMID:32139124
- Arrdc5 (arrestin domain containing 5): Arrdc5<em1Oat>/Arrdc5<em1Oat> PMID:37069147
- Pafah1b1 (platelet-activating factor acetylhydrolase, isoform 1b, subunit 1): Pafah1b1<Gt(IRESBetageo)1Hha>/Pafah1b1<Gt(IRESBetageo)1Hha> PMID:13129914
- Best1 (bestrophin 1): Best1<tm1Web>/Best1<tm1Web> PMID:25941382
- Pla2g3 (phospholipase A2, group III): Pla2g3<tm1Murm>/Pla2g3<tm1Murm> PMID:20424323
- Spast (spastin): Spast<tm1a(KOMP)Wtsi>/Spast<tm1a(KOMP)Wtsi> PMID:36971361
- Iqcn (IQ motif containing N): Iqcn<em1Cya>/Iqcn<em1Cya> PMID:36321563
- Ccdc42 (coiled-coil domain containing 42): Ccdc42<tm1(KOMP)Vlcg>/Ccdc42<tm1(KOMP)Vlcg> PMID:26945718
- Gorasp2 (golgi reassembly stacking protein 2): Gorasp2<tm1.1Maal>/Gorasp2<tm1.1Maal> PMID:28617811
- Hadh (hydroxyacyl-Coenzyme A dehydrogenase): Hadh<em1Jgao>/Hadh<em1Jgao> PMID:36398584
- Fhl5 (four and a half LIM domains 5): Fhl5<tm1Saco>/Fhl5<tm1Saco> PMID:15247423
- Csnk2a2 (casein kinase 2, alpha prime polypeptide): Csnk2a2<tm1Dcs>/Csnk2a2<tm1Dcs> PMID:12950107
- Lrguk (leucine-rich repeats and guanylate kinase domain containing): Lrguk<Kaos>/Lrguk<Kaos> PMID:25781171
- Pick1 (protein interacting with C kinase 1): Pick1<tm1Rlh>/Pick1<tm1Rlh> PMID:19258705
- Ct55 (cancer/testis antigen 55): Ct55<em2Xdzg>/Y PMID:36481789
- Tssk3 (testis-specific serine kinase 3): Tssk3<em1Osb>/Tssk3<em1Osb> PMID:36306217
- Poc1b (POC1 centriolar protein B): Poc1b<em1Xjzha>/Poc1b<em1Xjzha> PMID:37070736
- Dlec1 (deleted in lung and esophageal cancer 1): Dlec1<em1Yogo>/Dlec1<em1Yogo> PMID:33144677
- Aurkc (aurora kinase C): Aurkc<tm1Lex>/Aurkc<tm1Lex> PMID:17192404
- Ggnbp2 (gametogenetin binding protein 2): Ggnbp2<Gt(IST12476F10)Tigm>/Ggnbp2<Gt(IST12476F10)Tigm> PMID:28823874
- Ccdc181 (coiled-coil domain containing 181): Ccdc181<em1Qsh>/Ccdc181<em1Qsh> PMID:39245650
- Cep70 (centrosomal protein 70): Cep70<em1Qiao>/Cep70<em1Qiao> PMID:33980814
- Ccdc159 (coiled-coil domain containing 159): Ccdc159<em1Yingz>/Ccdc159<em1Yingz> PMID:38236177
- Tex46 (testis expressed 46): Tex46<em1Ncvc>/Tex46<em1Ncvc> PMID:38516277
- Garin3 (golgi associated RAB2 interactor 3): Garin3<em1Osb>/Garin3<em1Osb> PMID:38935810
- Galntl5 (UDP-N-acetyl-alpha-D-galactosamine:polypeptide N-acetylgalactosaminyltransferase-like 5): Galntl5<tm1Nari>/Galntl5<+> PMID:24398516
- Mkrn2 (makorin, ring finger protein, 2): Mkrn2<tm1.1Bhj>/Mkrn2<tm1.1Bhj> PMID:28008940
- Prnd (prion like protein doppel): Prnd<tm1Aag>/Prnd<tm1Aag> PMID:12110578
- Spaca1 (sperm acrosome associated 1): Spaca1<tm1.1Osb>/Spaca1<tm1.1Osb> PMID:22949614
- Tysnd1 (trypsin domain containing 1): Tysnd1<tm1.1Arte>/Tysnd1<tm1.1Arte> PMID:23459139
- Cfap119 (cilia and flagella associated protein 119): Cfap119<em1Gaof>/Cfap119<em1Gaof> PMID:37601242
- Acrbp (proacrosin binding protein): Acrbp<tm1Tba>/Acrbp<tm1Tba> PMID:27303034
- Rxrb (retinoid X receptor beta): Rxrb<tm1Ipc>/Rxrb<tm1Ipc> PMID:8557197
- Adgb (androglobin): Adgb<tm1d(KOMP)Wtsi>/Adgb<tm1d(KOMP)Wtsi> PMID:35700329
- Rfx2 (regulatory factor X, 2 (influences HLA class II expression)): Rfx2<tm1.1Wrth>/Rfx2<tm1.1Wrth> PMID:26162102; Rfx2<tm1.2Wrth>/Rfx2<tm1.2Wrth> PMID:26162102; Rfx2<tm1Hncs>/Rfx2<tm1Hncs> PMID:26853561
- Fam209 (family with sequence similarity 209): Fam209<em2Osb>/Fam209<em2Osb> PMID:34471926; Fam209<em1Osb>/Fam209<em1Osb> PMID:34471926
- Garin1b (golgi associated RAB2 interactor 1B): Garin1b<em1Osb>/Garin1b<em1Osb> PMID:34714330
- Septin12 (septin 12): Septin12<tm1.1Plk>/Septin12<+> PMID:19359518
- Cfap69 (cilia and flagella associated protein 69): Cfap69<em1Fzh>/Cfap69<em1Fzh> PMID:30415212
- Agfg1 (ArfGAP with FG repeats 1): Agfg1<tm1Jvd>/Agfg1<tm1Jvd> PMID:14724135
- Zpbp (zona pellucida binding protein): Zpbp<tm1Zuk>/Zpbp<tm1Zuk> PMID:17664285
- Hipk4 (homeodomain interacting protein kinase 4): Hipk4<tm1b(KOMP)Mbp>/Hipk4<tm1b(KOMP)Mbp> PMID:32163033
- Spag4 (sperm associated antigen 4): Spag4<tm1(KOMP)Mbp>/Spag4<tm1(KOMP)Mbp> PMID:29663073
- Adad2 (adenosine deaminase domain containing 2): Adad2<em1Shnk>/Adad2<em1Shnk> PMID:36930220; Adad2<em2Shnk>/Adad2<em2Shnk> PMID:36930220
- Arl2bp (ADP-ribosylation factor-like 2 binding protein): Arl2bp<em1Visu>/Arl2bp<em1Visu> PMID:31425546
- Pfn3 (profilin 3): Pfn3<em1Hsc>/Pfn3<em1Hsc> PMID:34869336; Pfn3<em2Hsc>/Pfn3<em2Hsc> PMID:34869336; Pfn3<em3Hsc>/Pfn3<em3Hsc> PMID:34869336
- Pfn4 (profilin family, member 4): Pfn4<em1Hsc>/Pfn4<em1Hsc> PMID:35950913; Pfn4<em2Hsc>/Pfn4<em2Hsc> PMID:35950913
- Tmc7 (transmembrane channel-like gene family 7): Tmc7<em1Zjl>/Tmc7<em1Zjl> PMID:39269275

Further genes annotated to more specific terms (78):
repro47, Sgms1, repro20, inft9, Dnah17, Sun5, Galnt3, Sox30, Ing2, M1ap, Fads2, rsph, Tent5d, repro10, Gba2, Cetn1, Setx, Brdt, Kdm3a, Lrrc46, Ccdc136, Vps54, Ncoa2, H1f7, Agbl5,
Rimbp3, Cylc1, Cep72, repro49, Dpcd, Pms2, Slc9a8, Jam3, repro24, repro17, Cep78, Vps13b, Cep131, Bmi1, inft4, Cadm1, Prm2, Kcnj6, Akap9, Tmf1, Golga3, Dcun1d1, repro15, repro13, Sirt1,
Ssmem1, Sec23ip, Slc72a1, Tbc1d20, Sun3, Fshr, Spata3, inft8, Cstf2t, repro21, Ica1l, Ccdc87, Pdcl2, Golga2, Cyp19a1, Brwd1, Ccdc62, Pcsk4, repro16, Ppp1cc, Taf4b, repro28, Katnal2, Fsip1, repro26,
Styx, Katnb1, Spag17

Identifier: MP:0008898
Synonyms: abnormal acrosomal granule morphology; abnormal acrosomal vesicle morphology
Parent terms: is a abnormal sperm head morphology; is a abnormal intracellular organelle morphology
Child terms with annotated genes: absent acrosome (20); detached acrosome (42); abnormal acrosome assembly (94)
